Organism: Homo sapiens
Source: Enrichr library Elsevier Pathway Collection
Set type: genes taking part in a curated pathway
Resource: http://www.transgene.ru/disease-pathways/

Genes (47):
- ABCB1 (ATP binding cassette subfamily B member 1)
- ABCG2 (ATP binding cassette subfamily G member 2 (JR blood group))
- AJAP1 (adherens junctions associated protein 1)
- AKT1 (AKT serine/threonine kinase 1)
- ALOX5 (arachidonate 5-lipoxygenase)
- ANXA2 (annexin A2)
- BCAR1 (BCAR1 scaffold protein, Cas family member)
- BCL2L11 (BCL2 like 11)
- BECN1 (beclin 1)
- BSG (basigin (Ok blood group))
- CAV1 (caveolin 1)
- CD44 (CD44 molecule (IN blood group))
- CDC42 (cell division cycle 42)
- CRBN (cereblon)
- DOCK1 (dedicator of cytokinesis 1)
- EGFR (epidermal growth factor receptor)
- EGR2 (early growth response 2)
- HIF1A (hypoxia inducible factor 1 subunit alpha)
- ITGA3 (integrin subunit alpha 3)
- ITGB1 (integrin subunit beta 1)
- LGALS3 (galectin 3)
- MAPK1 (mitogen-activated protein kinase 1)
- MAPK3 (mitogen-activated protein kinase 3)
- MMP1 (matrix metallopeptidase 1)
- MMP11 (matrix metallopeptidase 11)
- MMP13 (matrix metallopeptidase 13)
- MMP14 (matrix metallopeptidase 14)
- MMP15 (matrix metallopeptidase 15)
- MMP2 (matrix metallopeptidase 2)
- MMP3 (matrix metallopeptidase 3)
- MMP9 (matrix metallopeptidase 9)
- MYC (MYC proto-oncogene, bHLH transcription factor)
- PPIA (peptidylprolyl isomerase A)
- PPIB (peptidylprolyl isomerase B)
- PPIL2 (peptidylprolyl isomerase like 2)
- PTK2 (protein tyrosine kinase 2)
- PXN (paxillin)
- RAC1 (Rac family small GTPase 1)
- RHOA (ras homolog family member A)
- SCP2 (sterol carrier protein 2)
- SLC16A1 (solute carrier family 16 member 1)
- SLC16A3 (solute carrier family 16 member 3)
- SNAI2 (snail family transcriptional repressor 2)
- SP1 (Sp1 transcription factor)
- SP3 (Sp3 transcription factor)
- STAT3 (signal transducer and activator of transcription 3)
- VEGFA (vascular endothelial growth factor A)

Set: BSG (CD147) in Cancer Cells Motility, Invasion and Survival
